T-cell surface protein tactile (CD96)
Therapeutic Target Database, clinical trial target

Gene: CD96
Synonyms: Cell surface antigen CD96; T cell-activated increased late expression protein; DE   AltName: CD_antigen=CD96
Function: May be involved in adhesive interactions of activated T and NK cells during the late phase of the immune response. Promotes NK cell-target adhesion by interacting with PVR present on target cells. May function at a time after T and NK cells have penetrated the endothelium using integrins and selectins, when they are actively engaging diseased cells and moving within areas of inflammation.

Drugs by highest clinical status
Phase 1: GSK6097608
